Organism: Drosophila melanogaster
Source: Alliance of Genome Resources disease annotations
Evidence codes: IEA electronic annotation

Associated genes (1):
- Plod (procollagen lysyl hydroxylase): implicated via orthology, IEA based on PLOD1 (Hsa)

Disease: Ehlers-Danlos syndrome kyphoscoliotic type 1
An Ehlers-Danlos syndrome that is characterized by severe muscle hypotonia at birth, generalized joint laxity, scoliosis at birth, and scleral fragility and rupture of the ocular globe and that has material basis in homozygous or compound heterozygous mutation in the gene encoding lysyl hydroxylase (PLOD1) on chromosome 1p36.
Identifier: DOID:0080734
Synonyms: cerebral gigantism nevo type; EDS6; EDS6A; EDS VI; Ehlers-Danlos syndrome, hydroxylysine-deficient; Ehlers-Danlos syndrome, kyphoscoliotic type
Parent terms: is a autosomal recessive disease; is a Ehlers-Danlos syndrome
